GO term: myo-inositol:proton symporter activity
Species: Danio rerio
Database: Gene Ontology annotations
Description: Enables the transfer of a solute or solutes from one side of a membrane to the other according to the reaction: myo-inositol(out) + H+(out) = myo-inositol(in) + H+(in).
Identifier: GO:0005366
Synonyms: myo-inositol:hydrogen symporter activity
Parent terms: is a myo-inositol transmembrane transporter activity; is a solute:proton symporter activity
Aspect: molecular function
Evidence codes: IBA biological aspect of ancestor

Genes annotated directly (1):
- slc2a13b (solute carrier family 2 member 13b): enables, IBA
